Organism: Arabidopsis thaliana
Source: Gene Ontology annotations
Aspect: molecular function
Evidence codes: IBA biological aspect of ancestor

Genes annotated directly: enables, IBA (6):
KCO1, KCO2, KCO3, KCO5, KCO6, TPK4

GO term: potassium ion leak channel activity
Enables the transport of a potassium ion across a membrane via a narrow pore channel that is open even in an unstimulated or 'resting' state.
Identifier: GO:0022841
Parent terms: is a potassium channel activity; is a leak channel activity
